# Galloway-Mowat syndrome 6

Organism: Saccharomyces cerevisiae S288C
Source: Alliance of Genome Resources disease annotations
Evidence codes: IEA electronic annotation

A Galloway-Mowat syndrome that has material basis in homozygous or compound heterozygous mutation in the WDR4 gene on chromosome 21q22.

Associated genes (1):
- TRM82 (Trm82p): implicated via orthology, IEA based on WDR4 (Hsa)

Identifier: DOID:0061289
Synonyms: GAMOS6
Parent terms: is a autosomal recessive disease; is a Galloway-Mowat syndrome
